Escherichia Coli Infections
Homo sapiens, Rat Genome Database disease ontology annotations

Infections with bacteria of the species ESCHERICHIA COLI.

Identifier: DOID:9002953
Synonyms: E coli Infection; E coli Infections; Escherichia coli Infection
Parent terms: is a Enterobacteriaceae Infections
Child terms with annotated genes: Escherichia Coli Meningitis (3)
Evidence codes: EXP inferred from experiment; IDA direct assay; IEP expression pattern; ISO sequence orthology

Genes annotated directly (13):
- TNF (tumor necrosis factor): ISO PMID:9466473
- MUC2 (mucin 2, oligomeric mucus/gel-forming): ISO PMID:23798529
- HBA2 (hemoglobin subunit alpha 2): treatment, IDA PMID:18786935
- ABCB1 (ATP binding cassette subfamily B member 1): EXP from CTD PMID:24498193
- CCL4L2 (C-C motif chemokine ligand 4 like 2): IEP PMID:16238536
- LCN2 (lipocalin 2): ISO PMID:25234944 | exacerbates, ISO PMID:16446425; ISO PMID:25234944
- RNASEL (ribonuclease L): severity, ISO PMID:19075243
- HBA1 (hemoglobin subunit alpha 1): treatment, IDA PMID:18786935
- IRAK3 (interleukin 1 receptor associated kinase 3): treatment, ISO PMID:27832756
- CCL4 (C-C motif chemokine ligand 4): ISO PMID:16238536
- NTRK2 (neurotrophic receptor tyrosine kinase 2): onset, ISO PMID:21411668
- PLAC8 (placenta associated 8): severity, ISO PMID:17404296
- SLC6A4 (solute carrier family 6 member 4): ISO PMID:19747920

Further genes annotated to more specific terms (3):
- TLR4 (toll like receptor 4)
- TLR2 (toll like receptor 2)
- TLR7 (toll like receptor 7)
